Disease: autosomal dominant hypophosphatemic rickets
Species: Homo sapiens
Database: Alliance of Genome Resources disease annotations
Description: A rickets characterized by low levels of serum phosphate and elevated levels of ALP and phosphaturia and that has material basis in autosomal dominant inheritance.
Identifier: DOID:0050948
Synonyms: ADHR; autosomal dominant hypophosphatemia; hypophosphatemic rickets, dominant; vitamin D-resistant rickets, autosomal dominant
Parent terms: is a autosomal dominant disease; is a Familial Hypophosphatemic Rickets
Evidence codes: IAGP association of genotype and phenotype; IEA electronic annotation

Associated genes (1):
- FGF23 (fibroblast growth factor 23): implicated via orthology, IEA based on Fgf23 (Mmu) | implicated, IAGP PMID:19655082; IAGP PMID:11062477; IAGP
